GO term: deactivation of mitotic spindle assembly checkpoint
Species: Canis lupus familiaris
Database: Gene Ontology annotations
Description: A positive regulation of the mitotic metaphase/anaphase transition that results from deactivation of the mitotic spindle assembly checkpoint.
Identifier: GO:1902426
Synonyms: mitotic spindle assembly checkpoint silencing; mitotic spindle assembly deactivation
Parent terms: is a negative regulation of mitotic spindle assembly checkpoint signaling
Aspect: biological process
Evidence codes: IEA electronic annotation

Genes annotated directly (1):
- MAD2L1BP (MAD2L1 binding protein): involved in, IEA
